GO term: negative regulation of torso signaling pathway
Species: Drosophila melanogaster
Database: Gene Ontology annotations
Description: Any process that stops, prevents, or reduces the frequency, rate or extent of the torso signaling pathway.
Identifier: GO:0120177
Parent terms: is a negative regulation of signal transduction; is a regulation of torso signaling pathway
Regulates: negatively regulates torso signaling pathway
Aspect: biological process
Evidence codes: IGI genetic interaction; IMP mutant phenotype

Genes annotated directly (7):
- Cul3 (Cullin 3): involved in, IMP PMID:28743001
- gcl (germ cell-less): involved in, IMP PMID:28743001
- Hrs (Hepatocyte growth factor regulated tyrosine kinase substrate): involved in, IMP PMID:11832215
- krz (kurtz): involved in, IMP PMID:20802461
- RasGAP1 (Ras GTPase activating protein 1): involved in, IMP PMID:7720074; IGI with 14-3-3zeta PMID:9374412
- sty (sprouty): involved in, IGI with tor PMID:10089881
- vap (vacuolar peduncle): involved in, IMP PMID:9885560
